Disease: hypertrophic cardiomyopathy 17
Species: Rattus norvegicus
Database: Alliance of Genome Resources disease annotations
Description: A familial hypertrophic cardiomyopathy that has material basis in heterozygous mutation in the junctophilin gene (JPH2) on chromosome 20q12.
Identifier: DOID:0110323
Synonyms: cardiomyopathy familial hypertrophic 17; CMH17
Parent terms: is a familial hypertrophic cardiomyopathy
Evidence codes: IEA electronic annotation

Associated genes (1):
- Jph2 (junctophilin 2): implicated via orthology, IEA based on JPH2 (Hsa)
